Breast_Teschendorff07_193genes_Erpos
Homo sapiens, GeneSigDB

193 genes with negative kurtosis expression profiles over 527 ER+ samples  together with the predicted number of clusters and Fisher's test P value with outcome as binary phenotype

Tissue: Breast
Study organism: Human
Platform: multiple platforms
Source paper: PMID 17683518, 193GeneTable1

Genes (169):
ABCC5 ALDH2 ALDH9A1 ANXA3 AP3S1 APOD AREG ASPN ATIC ATP1B1 ATP5IF1 ATP5PO ATP6V1B1 BAMBI BIN3 CCN1 CCN2 CCN5 CDC42SE1 CDH3 CDS1 CHAD CILP CITED1 CKS1B
CNN3 COG2 COL11A1 COX6C COXFA4 CTSB CTSZ CXCL14 CYP2J2 DDX46 DHFR DHRS2 DUSP6 E2F1 ECHS1 EGR1 ELOC ELOVL5 EMILIN1 EPHX2 FADS2 FBN1 FKBP3 FLNA FYB1
GALNT3 GMNN GNPAT GOT2 GSTM3 H2BC5 H3-3A HERC6 HLA-DPB1 HLA-DQB1 HLA-G HMGB2 HMGCL HMGN1 HOXB2 HSPB1 HTATSF1 IFI30 IFIT1 IGLL1 IRX4 ITM2B JAG1 KCNK1 KIF13B
KIFC1 KLF2 KTN1 LAPTM4B LGALS1 LIN7A LPL LRP2 LTBP1 LTF MAD2L1 MMP11 MT2A MX1 NAT1 NDUFAB1 NHERF2 NID2 NME7 NOP53 NPM1 NPY1R NUDT1 NUP133 OLFM1
OVOL1 PCNP PDCD4 PDE6B PDZK1 PGR PIP PKMYT1 PRRX2 PSD3 PSME3 PYCARD QARS QDPR RABEP1 RBM3 RBM5 RHOBTB2 RNASE1 RNF6 RNF7 RPL10 RPL26L1 RPL4 RPS15
RPS9 RTCA S100P SCGB1D2 SCGB2A2 SCUBE2 SDCBP SEC14L2 SERPINA3 SERPINA5 SIX1 SLC16A5 SLC1A1 SLC25A15 SLC27A5 SLC39A6 SMARCC2 SNRPE SNU13 SORL1 SREBF1 STK39 STXBP3 TAF7 TAGLN
TBC1D13 TBCA TFAP2B TFF1 TFF3 TGFBI THAP4 TOMM20 TRADD TRAPPC4 UBE2C UQCRB VPS13A VWF WDR6 WFDC2 ZHX3 ZMYND10 ZNF407
